Organism: Danio rerio
Source: FishEnrichr library GO Biological Process 2018
Set type: genes annotated to a Gene Ontology biological process

Genes (19):
adcyap1a, adcyap1b, cacng2a, cacng2b, cacng3a, cacng3b, cacng4a, cacng4b, cacng5a, cacng5b, cacng7a, cacng7b, cacng8a, cacng8b, shank1, shank2b, shank3a, shank3b, si:ch1073-450f2

Set: positive regulation of synaptic transmission, glutamatergic (GO:0051968)
